GO term: negative regulation of isopentenyl diphosphate biosynthetic process, mevalonate pathway
Species: Candida dubliniensis CD36
Database: Gene Ontology annotations
Description: Any process that stops, prevents or reduces the frequency, rate or extent of isopentenyl diphosphate biosynthetic process, mevalonate pathway.
Identifier: GO:2001211
Synonyms: negative regulation of Ac-MVA pathway; negative regulation of acetate-mevalonate pathway; negative regulation of isopentenyl diphosphate anabolism, mevalonate pathway; negative regulation of isopentenyl diphosphate formation, mevalonate pathway; negative regulation of isopentenyl diphosphate synthesis, mevalonate pathway
Parent terms: is a negative regulation of nucleobase-containing compound metabolic process; is a negative regulation of small molecule metabolic process; is a negative regulation of phospholipid biosynthetic process; is a regulation of isopentenyl diphosphate biosynthetic process, mevalonate pathway
Regulates: negatively regulates isopentenyl diphosphate biosynthetic process, mevalonate pathway
Aspect: biological process
Evidence codes: IEA electronic annotation

Genes annotated directly (1):
- SIT4 (type 2A-related serine/threonine-protein phosphatase): acts upstream of or within, IEA
